stomatitis
Xenopus laevis, Alliance of Genome Resources disease annotations

A mouth disease that is characterized by inflammation of the mouth and lips.

Identifier: DOID:9637
Synonyms: Oral Mucositides; Oral Mucositis; Oromucositides; Oromucositis; Stomatitides
Parent terms: is a mouth disease; is a lip disease
Child terms with annotated genes: Stevens-Johnson syndrome (5); aphthous stomatitis (8)
Evidence codes: IEA electronic annotation

Associated genes (2):
- cyb5a.L (cytochrome b5 type A (microsomal) L homeolog): marker via orthology, IEA based on CYB5A (Hsa)
- cyb5a.S (cytochrome b5 type A (microsomal) S homeolog): marker via orthology, IEA based on CYB5A (Hsa)

Further genes annotated to more specific terms (13):
- clu.L (clusterin L homeolog)
- gstm1.S (glutathione S-transferase mu 1 S homeolog)
- hspd1.L (heat shock protein family D (Hsp60) member 1 L homeolog)
- hspd1.S (heat shock protein family D (Hsp60) member 1 S homeolog)
- il10.L (interleukin 10 L homeolog)
- il10.S (interleukin 10 S homeolog)
- mhc1-uaa.L (major histocompatibility complex, class I, UA alpha chain L homeolog)
- mthfr.L (methylenetetrahydrofolate reductase (NAD(P)H) L homeolog)
- mthfr.S (methylenetetrahydrofolate reductase (NAD(P)H) S homeolog)
- tgfb1.L (transforming growth factor beta 1 L homeolog)
- tgfb1.S (transforming growth factor beta 1 S homeolog)
- tnf.L (tumor necrosis factor L homeolog)
- tnf.S (tumor necrosis factor S homeolog)
